Organism: Homo sapiens
Source: miEAA, miRPathDB GO Biological process mature

microRNAs (11):
- hsa-miR-29a-3p
- hsa-miR-125b-5p
- hsa-miR-125a-5p
- hsa-miR-185-5p
- hsa-miR-199a-5p
- hsa-miR-145-5p
- hsa-miR-184
- hsa-miR-451a
- hsa-miR-34c-5p
- hsa-miR-324-3p
- hsa-miR-29b-3p

microRNA set: positive regulation of kidney development
